Disease: autosomal recessive osteopetrosis 6
Species: Caenorhabditis elegans
Database: Alliance of Genome Resources disease annotations
Description: An osteopetrosis characterized by autosomal recessive inheritance of that has material basis in mutation in the PLEKHM1 gene on chromosome 17q21.31.
Identifier: DOID:0110945
Synonyms: OPTB6; Osteopetrosis, Autosomal Recessive, Intermediate Form
Parent terms: is a autosomal recessive disease; is a osteopetrosis
Evidence codes: IEA electronic annotation

Associated genes (1):
- cup-14 (RUN domain-containing protein;Rubicon Homology domain-containing protein): implicated via orthology, IEA based on PLEKHM1 (Hsa), Plekhm1 (Mmu)
